Organism: Gallus gallus
Source: Gene Ontology annotations
Aspect: biological process
Evidence codes: IEA electronic annotation

Genes annotated directly (1):
- SIX5 (SIX homeobox 5): involved in, IEA

GO term: myotome development
The progression of the myotome over time, from its formation to the mature structure. The myotome is the portion of the somite that will give rise to muscle.
Identifier: GO:0061055
Parent terms: is a animal gross anatomical part developmental process; part of somite development
